# TG(20:1(11Z)/20:2n6/22:1(13Z))

Organism: Homo sapiens
Source: Harmonizome dataset HMDB Metabolites of Enzymes
Set type: metabolite
Association: protein-metabolite associations by manual literature curation
Measurement: association by literature curation

Genes (34):
- APOA4 (apolipoprotein A4)
- CPT1A (carnitine palmitoyltransferase 1A)
- CD36 (CD36 molecule (CD36 blood group))
- APOA5 (apolipoprotein A5)
- MTTP (microsomal triglyceride transfer protein)
- SLC27A1 (solute carrier family 27 member 1)
- CEL (carboxyl ester lipase)
- PNLIPRP1 (pancreatic lipase related protein 1)
- DGAT2 (diacylglycerol O-acyltransferase 2)
- LIPF (lipase F, gastric type)
- APOB (apolipoprotein B)
- PNLIPRP2 (pancreatic lipase related protein 2 (gene/pseudogene))
- MOGAT1 (monoacylglycerol O-acyltransferase 1)
- CETP (cholesteryl ester transfer protein)
- LIPC (lipase C, hepatic type)
- APOC3 (apolipoprotein C3)
- LIPG (lipase G, endothelial type)
- MOGAT3 (monoacylglycerol O-acyltransferase 3)
- MGLL (monoglyceride lipase)
- DGAT1 (diacylglycerol O-acyltransferase 1)
- MOGAT2 (monoacylglycerol O-acyltransferase 2)
- APOA1 (apolipoprotein A1)
- PNPLA4 (patatin like domain 4, phospholipase and triacylglycerol lipase)
- PLB1 (phospholipase B1)
- CPT1B (carnitine palmitoyltransferase 1B)
- LIPA (lipase A, lysosomal acid type)
- LPL (lipoprotein lipase)
- CES1 (carboxylesterase 1)
- PNLIP (pancreatic lipase)
- PNPLA3 (patatin like domain 3, 1-acylglycerol-3-phosphate O-acyltransferase)
- APOE (apolipoprotein E)
- P4HB (prolyl 4-hydroxylase subunit beta)
- LIPE (lipase E, hormone sensitive type)
- CPT2 (carnitine palmitoyltransferase 2)

Link: http://www.hmdb.ca/metabolites/HMDB50625
